Organism: Danio rerio
Source: FishEnrichr library GO Biological Process 2018
Set type: genes annotated to a Gene Ontology biological process

Genes (16):
si:dkey-178o16, chrm3b, avpr1ab, avpr1aa, tbxa2r, adra1aa, chrm3a, hrh1, avpr2ab, oxtra, adra1ab, adra1ba, adra1bb, oxtrb, avpr2l, avpr2aa

Set: regulation of vasoconstriction (GO:0019229)
